Organism: Drosophila melanogaster
Source: GTRD 18.06
Method: at least one ChIP-seq meta-cluster of the factor in the promoter, -1000 to +100 bp from the transcription start site

Bound genes (1329):
sax, CG13895, Rab27, CG10433, Mct1, Syx13, lncRNA:CR46075, CG10809, CG7044, CG18135, PolZ2, puf, tRNA:Ser-TGA-1-1, CG15528, FBgn0035707, Btnd, CG12728, ReepB, lncRNA:CR43256, deltaCOP, CtsB, lncRNA:CR45404, Xxylt, galectin, CG12054,
pdgy, mRpS18C, dmt, Patsas, p, lbe, NUCB1, msi, Fkbp59, CG8206, CG8635, Hmgs, Thor, CG42740, prg, lncRNA:CR44727, CG15877, tRNA:Ser-TGA-2-1, lncRNA:CR44661, lds, Srx, lncRNA:CR44805, CG14102, FBgn0021818, snoRNA:Psi28S-2566,
ThrRS, CG32407, ro, eIF6, asRNA:CR46029, Eaf6, CG10428, BtbVII, tai, Cog7, CG14818, yin, Ir76a, rogdi, dnc, Usp1, CrebB, Cap-H2, trbd, CG4318, vas, pre-mod(mdg4)-AB, Cyt-c-p, CG42260, Nop17l,
STUB1, Eglp1, pdm3, chif, asRNA:CR43467, CD98hc, Hsp70Bb, Ccdc58, FBgn0033465, Cbp20, CenG1A, gem, asRNA:CR43243, CG12104, Nubpl, Faf2, Lac, lncRNA:CR44218, CG5726, CG11857, CG18011, CG34290, CG1092, pigs, CG17207,
CG42637, CG17834, Traf4, CG14053, NaCP60E, lncRNA:CR45650, Vps13, sky, CG10512, Lim1, Pgant9, Drsl1, Appl, CG2608, Hexo2, CG18170, Arl2, shep, Myo31DF, Tsc1, Aladin, CG7430, FBgn0261353, CG4332, trol,
Gbs-70E, CG15916, pkaap, Rpn10, Sqor, rasp, CG6891, unc-5, Cul6, CG11737, PolG2, lncRNA:CR45540, crc, FBgn0036999, PIG-Wa, ths, C3G, asRNA:CR45479, twz, CG14795, Ugt49C1, snoRNA:Psi28S-3342, gce, Rbp1, nub,
CG2930, lncRNA:CR44440, tRNA:Thr-AGT-1-6, unc-4, cert, lncRNA:CR45018, PlexB, Agpat2, CG7049, CG9302, Cyp6a8, MYPT-75D, Dyrk2, trio, Mvd, CG42561, NTPase, mRpL2, lncRNA:CR44331, Coa8, Npc2b, cactin, jing, lncRNA:CR45805, CG5541,
tRNA:Asp-GTC-1-6, CG14647, Keap1, dbr, CG11263, Alg1, CheB93b, Aven, Srp54, CG7227, Sirup, Sc2, CG43293, BORCS6, Sbds, RpS15Ab, Rgl, CG7987, CG14903, pes, Aldh, Nrg, CG14803, CG10470, CG10332,
Unc-115a, Ravus, Torsin, Mnr, Tsp47F, asRNA:CR44368, CG18747, lncRNA:CR45433, eRF3, CG7460, wech, Myo61F, Ilk, CG1677, CG12935, snoRNA:Psi28S-2442a, bip1, tara, RpS28b, zpg, asRNA:CR46082, CG6294, inc, CG5877, HemK2,
CG3008, CG14907, CG4098, CG11168, E(spl)mbeta-HLH, CG2217, D19B, CG32512, Ocrl, Ziz, CG7352, Mst85C, wmd, dgrn, app, mir-11182, CG11357, ScpX, Fkbp39, sty, Fie, CG1764, CG31100, lncRNA:CR44904, CG14629,
Act42A, MED21, TfIIA-L, krimp, ck, loco, PEK, lncRNA:CR43459, Spn77Bb, pre-mod(mdg4)-V, PAN3, tRNA:Pro-TGG-1-5, Acat1, Gyc76C, CG1628, Rdh1, FBgn0263039, Svil, Bcat, Dys, lncRNA:CR45939, CG33791, FBgn0265189, klar, CG12868,
Bx, Tina-1, Dsp1, CG10151, CG17570, CG34408, Vps33B, ERp60, CG14671, lncRNA:CR45298, CG5098, Adgf-A, Poxm, CG17068, CG13707, Irk1, wun, papi, CG30099, puml, kat80, Zw, Set2, CG17327, CG14085,
Msp300, mino, Mon1, zfh2, ttk, CG31807, Pdp1, CG8034, lace, lncRNA:CR44526, Jheh1, asRNA:CR44169, goe, CG5455, Gnmt, E2f1, sm, CG9921, His4:CG31611, XRCC1, levy, CG8661, park, daw, CG42391,
ND-AGGG, ph-p, raskol, Taf8, Asph, CG17683, srp, timeout, tRNA:Leu-CAA-2-3, blw, Echs1, ND-B22, Apt1, Cdc37, Polr2L, kay, kcc, MCTS1, CG13603, Lsm10, CG13005, COX7A, Syx16, fu, RpS2,
Cyt-b5-r, par-6, dpp, Grip128, egg, CG33155, asRNA:CR44053, aralar1, CG9030, P5CDh1, pre-mod(mdg4)-X, Aldh7A1, nod, Sap-r, CG14971, CG11679, Crk, CG31674, kek1, CG4210, CG12986, mRpL30, CG11700, tRNA:Glu-CTC-5-1Psi, CG10194,
CG11658, Vps16A, CG8531, aop, Ak3, CG32264, Sugb, Septin4, CG9399, Hr3, mute, GILT3, FAM21, CG8765, lolal, trsn, Rala, asRNA:CR46093, Mcm5, snoRNA:185, sick, CG9135, Rpt6, Rrp5, bora,
asRNA:CR45928, disco-r, lncRNA:CR45363, CG12118, CG12299, sgg, Ttd14, CG2059, cta, Atpalpha, Gbeta76C, lncRNA:CR42549, CG34005, Sumo, hts, Fkbp12, Upf1, chas, CG42363, Asator, mRpL53, COX5A, chinmo, Sec20, lncRNA:CR44831,
mtTFB2, Or9a, capu, HmgZ, CG42694, Ulp1, CG34116, Adgf-A2, Utx, Fancm, eEF5, peb, vig, CG33679, Swip-1, CG6195, bbc, Shrm, CG13760, RhoGAP100F, Scsalpha2, Rbsn-5, Tnpo-SR, CG3735, CG30379,
CG6424, ATP7, CG15909, Fur1, Cbp80, CG3420, CG3091, snoRNA:Psi18S-176, RpL27A, Sec8, CG3847, kra, Hsp27, JIL-1, Eno, GrlHz, lgs, Fkbp14, CG2003, CG13949, Atg2, CG3407, ClpX, east, CR45716,
tRNA:His-GTG-2-1Psi, Socs36E, Nufip, mei-S332, GLS, amrt, Prp39, brk, CG10055, CG18249, Atg3, htk, glo, CG15356, Mvb12, GstE12, tra2, inaE, UQCR-11, wapl, slim, CG32436, Mtl, Kul, TTLL12,
snoRNA:229, PIG-K, Eogt, mRpS2, CG10431, CG31523, CG5273, Gapdh2, CG5611, PIG-G, HERC2, COX7AL2, nopo, mdlc, tRNA:Ser-CGA-1-2, cwo, grk, Hsp70Ba, CG18809, Coq7, CG4293, Brca2, Acyp, MED19, CG14464,
Sfmbt, CG2698, CG5676, Cad87A, rux, Exn, His4r, BubR1, Reph, CG45428, Ubr1, CG5953, Dlic, edl, CG44194, eyg, Rh5, CG12290, CG30105, Cnx99A, mRpL1, snoRNA:2R:9445205, alpha-Est9, chn, CG15308,
CG11050, CG30010, CG46321, mir-303, Hsc70-4, CG46280, lncRNA:CR44032, Nuf2, CG2701, CG5114, spidey, ftz-f1, CG15011, CG12224, Zyx, Idgf2, dsx, lncRNA:CR45478, CG6659, tRNA:Gln-TTG-1-3, Ric, CG7099, HLH4C, CG5004, CG32195,
FBgn0261381, jet, CG8036, Snr1, Patronin, CG6094, sea, CG11980, Adar, CG14244, RYBP, mir-2496, MESK2, Etl1, CG14995, CG6966, Ublcp1, CG5439, CG14767, asRNA:CR43964, phr6-4, dx, CG10584, blow, JhI-26,
Pdk1, Idh3b, CG34253, ssx, Sec61beta, pll, jigr1, CG32369, Ccz1, Nuak, Ing5, QIL1, Rpp25, Pomp, Pcd, Snapin, kdn, solo, CG32243, CG33169, Orc6, CG11899, pyd, l(3)87Df, CG6293,
CG4259, lncRNA:CR43945, lncRNA:CR45166, CG3638, mthl10, mir-4981, Abl, CG3609, Ppt2, pit, CG8319, GstD9, CG10467, Nt5b, CG5888, Efr, Idgf3, CG2006, Strica, CG15211, CG42258, CG5757, Vps60, ena, mRpL13,
tRNA:Glu-TTC-1-4, CG31140, mtd, FANCI, ArfGAP1, lncRNA:CR45251, RpL41, Rab8, Rrp1, Cyp6v1, spi, ptc, Pyroxd1, Pits, Gmer, cid, Smurf, CG31407, CG7985, scf, Mondo, mir-4955, C15, lola, svr,
Dpm3, tRNA:Thr-AGT-1-5, CG33080, eIF4EHP, lncRNA:CR44933, shtd, Secp43, trh, Dcr-2, CR43105, snoRNA:Or-aca4, CG34404, CG9240, Ugt35C1, UQCR-Q, CSN6, pnr, milt, Lon, CG17598, mir-282, MESR3, FBgn0259979, mthl3, CG17224,
mir-982, pre-mod(mdg4)-AA, His3.3B, step, LanA, dre4, FoxK, PIP4K, CG11722, ND-B15, CG33062, PIG-V, CG1951, Sfp24F, CalpA, CG8366, Spps, lncRNA:CR31044, Trmt112, pre-mod(mdg4)-N, CG4678, bbg, tRNA:Ser-CGA-1-1, stc, NK7.1,
Ugt49B1, CG6908, NtR, E5, Sec10, mri, PXo, lncRNA:CR43626, CG15435, Cka, loj, ham, cutlet, Klp10A, CG7208, CG12746, lncRNA:CR44530, FBgn0284250, vnc, ppk29, stau, CG30020, PIG-X, mir-4918, CG8320,
beta'COP, FBgn0004364, sowah, Raf, CG6928, RpS10b, Cyfip, CG12093, ced-6, gol, Vsx2, poe, alpha4GT1, SppL, Btk, Dfd, Saf-B, Spag1, CG9547, tRNA:Arg-TCG-2-1, ND-51, CG2321, Tep2, GstE10, Su(z)2,
GatB, CG4854, CG1309, Invadolysin, for, pre-mod(mdg4)-AE, Pex11ab, CG32486, Br140, asRNA:CR43629, CG7639, lncRNA:Irar, asRNA:CR44367, CG42558, CG11444, CG2906, Remo, Hsepi, Tdrd3, CG30377, CG9328, RnpS1, CG6983, CG7601, CG17544,
tRNA:Gln-TTG-1-2, Sema1b, pre-mod(mdg4)-E, Sec15, bcd, Pax, Prx6c, Fib, CG17597, Sou, CG13748, CG7488, snoRNA:gcl-a, CG32772, Dr, lncRNA:CR45661, lncRNA:CR44299, cmet, snRNA:LU, CG10462, Usp30, disco, CG42238, CG11178, rho-7,
CG3036, Targ3, Dhit, lncRNA:CR45973, CG11710, lncRNA:CR44999, Pdxk, pnt, CG9360, Drsl6, Der-2, CG11360, Myc, CG6204, Naa40, larp, sturkopf, CG31915, mRpL44, RasGAP1, Alg9, CG6674, RIC-3, EMC6, Kmn2,
cbc, CG6656, Fer2LCH, CG2921, CG43736, ZnT63C, Pp4-19C, IP3K2, Nap1, CaMKII, CG18428, lncRNA:CR45820, CG9427, EMC5, asRNA:CR45134, CG7149, nonA-l, eIF2A, CG5721, Polr3E, TfIIS, nebu, CG1416, Tim23, fs(1)Yb,
asRNA:CR44114, Vha16-5, Prps, CG7824, Spc105R, bug, Itgbn, asRNA:CR44375, CG10445, CG1998, IM18, pre-mod(mdg4)-O, lncRNA:CR43900, FBgn0265190, CG9536, CG9346, mrt, PIG-F, CG10747, fal, CG42676, lncRNA:CR45531, Wdr62, ash2, wdn,
Vsx1, strat, CG5938, CG46315, CG1602, lncRNA:CR46015, CG40191, cact, Top3beta, mRpS23, Tailor, Arp5, Neb-cGP, CG34308, Ugt302C1, bru2, CG7518, crn, Sec31, MSBP, scaRNA:MeU5-G38, Ak2, RpS10a, vlc, Rlip,
pre-mod(mdg4)-C, L2HGDH, crp, c11.1, Uck, CG8915, Calr, nrv1, His3:CG31613, CG11807, CG17746, CG7530, cyp33, Kap-alpha3, CG9626, Ubi-p63E, Marc, GstE1, CG32448, CG16721, CG4424, crol, Gs1l, JMJD4, CG33170,
CG15025, CG9853, CG33695, BCAS2, gas, CG12398, asRNA:CR44996, GatC, tRNA:Trp-CCA-2-5, pre-mod(mdg4)-W, Su(var)2-HP2, Eip75B, lncRNA:CR45352, CG42557, CG11180, nxf4, Desat1, path, CG34021, Rpp20, Herc4, CG7627, PGAP3, CG10949, Nmdmc,
CG3907, prage, Cfp1, TrpRS, Lsm11, AttD, chico, snoRNA:Psi18S-525a, CG18766, eag, Dbct, CG31344, Vha68-2, CG6420, Cam, CG17266, CG42455, Gbs-76A, Hsp23, wds, snoRNA:Me18S-C1968, lncRNA:CR44206, cana, Chd3, CR43186,
jar, grau, Sesn, Art1, Tbc1d22, Prosalpha4, CG8188, anchor, Nnk, eIF2alpha, tRNA:Glu-CTC-2-3, Pak, eEF1alpha1, CG6299, CHKov2, eIF3b, AnxB11, CG7133, LanB2, lncRNA:CR44728, Dyro, asRNA:CR42254, CG7370, COX6B, Rac2,
FBgn0262511, mamo, Karl, mtsh, snoRNA:Dek-a, Cox17, Bet1, Dlish, prod, SpdS, CG12698, mip120, mor, Usp5, pre-mod(mdg4)-AD, rtv, Tpi, tinc, mir-4962, Su(var)3-7, lncRNA:CR45422, wuho, CG7218, Atf3, CG13252,
CG9902, salm, Phf7, CG14764, CG42324, Mes2, lncRNA:CR45165, CG10347, asRNA:CR45466, Spn55B, Polr2C, asRNA:CR45868, CG15784, snoRNA:Psi18S-640a, AMPdeam, CG8777, CG13334, CG13896, hth, dwg, SMC6, snoRNA:Psi28S-1153, Paics, Tsp39D, mxc,
Usp32, CG2926, InR, CG7565, Mrgn1, CG10171, 14-3-3zeta, CG5767, CG9410, sav, vari, l(2)SH0834, ctrip, pre-mod(mdg4)-Y, dnr1, Son, CG18418, TfIIEalpha, CG6163, CG5707, mei-38, CG3556, CTCF, lncRNA:CR43765, CG18094,
fabp, wg, TORIP, btd, CG43273, spri, Alg14, Sirt7, CG30324, CG32262, CG1946, snoRNA:Psi18S-1347a, Gpat4, CG13004, CG5835, CG14762, TP53INP, Zip99C, Uba1, CG3309, CG46281, Edc3, Incenp, CG14480, Baldspot,
conv, CG6465, CG12547, FeCH, rtet, Polr1D, Kebab, CG15208, ND-B14.5A, MED7, sbr, apt, CG4390, Larp7, ImpL2, yellow-f2, Coprox, Fancd2, Caf1-55, Rrp40, Usp7, l(1)G0320, Tsp96F, Gs2, Orp8,
Pal1, CG2540, CG11791, Pgls, CG15390, Indy, asRNA:CR46107, Art4, Trf4-1, Alp12, FBgn0037744, foxo, mura, Kaz, CG4612, AGO1, Dscam1, mRpL37, Vrp1, jim, FBgn0259700, fru, CG11523, Drice, Taldo,
Rab10, tefu, CG10602, Argk2, CG3626, snoRNA:2R:9445410, CG3085, tos, CG15908, CDK2AP1, lncRNA:CR44161, CG1582, mfas, CG32112, cnc, Grip71, Tip60, Mco4, Csp, CG17264, sip2, Dis3, Fmo-2, eIF2Bepsilon, CG6654,
Rtnl1, Su(dx), Nf-YB, CG32639, Dhfr, yki, c12.2, Rab5, mus101, tRNA:Glu-CTC-2-1, CG13994, phtf, l(2)k01209, MED23, lncRNA:CR44938, CG17928, lncRNA:CR43431, CG15535, CG17600, CG14100, T48, RpL7A, TAF1B, alphaTub84B, GlcT,
lncRNA:CR44522, bmm, Ir48c, CG13609, Rnf146, Idh3a, mtgo, lectin-28C, CG31522, GPHR, Plp, Hnf4, tyf, CG31211, vg, CG18547, Prp40, CG18731, lncRNA:CR32027, px, Top1, mal, Diap2, lncRNA:CR45267, CG13631,
Pex5, stck, gammaTub23C, CG5808, snoRNA:Psi18S-1347b, lncRNA:CR44754, pico, eIF4E6, CG42362, asRNA:CR45874, CG8728, kst, CG2765, Tektin-C, Ctu1, CG10341, Rpe, hang, CG8298, CG13117, apolpp, c12.1, CG17681, Pef, wde,
Rai1, ihog, CG33932, en, lap, CG34345, CG34228, SoxN, CIA30, CG3009, lawc, CG10139, PAPLA1, CG10348, CG46314, AhcyL2, Phs, lncRNA:CR44103, dpr14, JTBR, vkg, pre-mod(mdg4)-U, FBgn0083984, Jasper, Osi2,
GM130, HP1D3csd, tna, CG46319, CG15432, tRNA:Leu-CAG-1-1, Ubc6, retn, tex, RpL4, mRpL12, GstD1, Gug, CG33465, rdx, MRG15, CG46306, ND-B8, CG2991, Alr, CG4496, Mnt, CG15362, CG16717, CG14712,
CG6426, tRNA:Ala-TGC-1-1, MESR6, Nadk2

Factor: abd-A (abdominal A)
